GO term: ubiquitin-dependent glycoprotein ERAD pathway
Species: Danio rerio
Database: Gene Ontology annotations
Description: An ERAD pathway whereby endoplasmic reticulum (ER)-resident glycoproteins are targeted for degradation. Includes differential processing of the glycoprotein sugar chains, retrotranslocation to the cytosol and degradation by the ubiquitin-proteasome pathway. A glycoprotein is a compound in which a carbohydrate component is covalently bound to a protein component.
Identifier: GO:0097466
Synonyms: ER-associated glycoprotein degradation; glycoprotein ERAD; gpERAD
Parent terms: is a glycoprotein catabolic process; is a ERAD pathway; is a response to glycoprotein
Aspect: biological process
Evidence codes: IBA biological aspect of ancestor

Genes annotated directly (3):
- edem2 (ER degradation enhancing alpha-mannosidase like protein 2): involved in, IBA
- edem3 (ER degradation enhancing alpha-mannosidase like protein 3): involved in, IBA
- si:ch211-282j22.3 (si:ch211-282j22.3): involved in, IBA
